Organism: Homo sapiens
Source: Human Reference Atlas ASCT+B tables
Organ: peripheral nervous system
References: Beveridge (2016)  https://doi.org/10.1111/joa.12436; https://doi.org/10.1111/joa.12436

Protein markers (1):
- TH (tyrosine hydroxylase)

Cell type: inferior mesenteric ganglion TH neuron, peripheral nervous system
Located in: inferior mesenteric ganglion
